# myosin II binding

Organism: Gallus gallus
Source: Gene Ontology annotations
Aspect: molecular function
Evidence codes: IBA biological aspect of ancestor; IDA direct assay; IEA electronic annotation; IPI physical interaction

Binding to a class II myosin, any member of the class of 'conventional' double-headed myosins that includes muscle myosin.

Genes annotated directly (8):
- STXBP5L (syntaxin binding protein 5 like): enables, IBA
- GSN (gelsolin): enables, IEA
- MYH11 (myosin, heavy chain 11, smooth muscle): enables, IPI with UniProtKB:P02607, MYL9 PMID:9147986
- LLGL2 (LLGL2, scribble cell polarity complex component): enables, IBA
- LLGL1 (LLGL1, scribble cell polarity complex component): enables, IBA
- MYL6 (myosin, light chain 6, alkali, smooth muscle and non-muscle): enables, IPI with MYL9, MYH11 PMID:9147986; IPI with MYL9, UniProtKB:P35748 PMID:9147986
- MYL9 (myosin, light chain 9, regulatory): enables, IPI with UniProtKB:P02607, MYH11 PMID:9147986; IPI with UniProtKB:P02607, UniProtKB:P35748 PMID:9147986
- CALD1 (caldesmon 1): enables, IDA PMID:8218186

Identifier: GO:0045159
Parent terms: is a myosin binding
